ubiquitin protein ligase activity
Candida dubliniensis CD36, Gene Ontology annotations

Catalysis of the transfer of ubiquitin to a substrate protein via the reaction X-ubiquitin + S = X + S-ubiquitin, where X is either an E2 or E3 enzyme, the X-ubiquitin linkage is a thioester bond, and the S-ubiquitin linkage is an amide bond: an isopeptide bond between the C-terminal glycine of ubiquitin and the epsilon-amino group of lysine residues in the substrate or, in the linear extension of ubiquitin chains, a peptide bond the between the C-terminal glycine and N-terminal methionine of ubiquitin residues.

Identifier: GO:0061630
Synonyms: protein ubiquitination activity; ubiquitin ligase activity
Parent terms: is a ubiquitin-protein transferase activity; is a ubiquitin-like protein ligase activity
Child terms with annotated genes: histone ubiquitin ligase activity (1)
Aspect: molecular function
Evidence codes: IEA electronic annotation

Genes annotated directly: enables, IEA (17):
- CD36_42830 (putative ubiquitin-protein ligase)
- UBR1 (E3 ubiquitin-protein ligase)
- CD36_60210 (ubiquitin-conjugating protein)
- CD36_87390 (E3 ubiquitin-protein ligase)
- CD36_34910 (phosphatidylinositol-3-phosphate-binding ubiquitin-protein ligase)
- TRY3 (Try3p)
- CD36_84360 (putative E3 ubiquitin-protein ligase)
- RAD5 (DNA helicase)
- CD36_65200 (ubiquitin-protein ligase)
- CD36_40560 (ubiquitin-ubiquitin ligase)
- CD36_54400 (uncharacterized protein)
- CD36_50560 (E2 ubiquitin-conjugating protein)
- RAD18 (E3 ubiquitin-protein ligase)
- CD36_31960 (E3 ubiquitin-protein ligase)
- HRT1 (SCF ubiquitin ligase complex subunit)
- CD36_85970 (uncharacterized protein)
- CD36_29690 (uncharacterized protein)
